Organism: Danio rerio
Source: Alliance of Genome Resources disease annotations
Evidence codes: IEA electronic annotation; TAS traceable author statement

Associated genes (1):
- gabrb3 (gamma-aminobutyric acid type A receptor subunit beta3): implicated, TAS (s3015) PMID:41118267 | implicated via orthology, IEA based on GABRB3 (Hsa)

Disease: developmental and epileptic encephalopathy 43
A developmental and epileptic encephalopathy characterized by onset in the first year of life of seizures, global developmental delay, and mild to moderate intellectual disability that has material basis in heterozygous mutation in the GABRB3 gene on chromosome 15q11.
Identifier: DOID:0080447
Synonyms: DEE43; early infantile epileptic encephalopathy 43; EIEE43
Parent terms: is a early infantile epileptic encephalopathy; is a autosomal dominant disease; is a developmental and epileptic encephalopathy
